Gene set: sstr1
Species: Homo sapiens
Database: Harmonizome dataset GeneRIF Biological Term Annotations
Description: somatostatin receptor 1. Somatostatins are peptide hormones that regulate diverse cellular functions such as neurotransmission, cell proliferation, and endocrine signaling as well as inhibiting the release of many hormones and other secretory proteins. Somatostatin has two active forms of 14 and 28 amino acids. The biological effects of somatostatins are mediated by a family of G-protein coupled somatostatin receptors that are expressed in a tissue-specific manner. The protein encoded by this gene is a member of the superfamily of somatostatin receptors having seven transmembrane segments. Somatostatin receptors form homodimers and heterodimers with other members of the superfamily as well as with other G-protein coupled receptors and receptor tyrosine kinases. This somatostatin receptor has greater affinity for somatostatin-14 than -28. [provided by RefSeq, Jul 2012] (NCBI Entrez Gene Database, 6751)
Set type: biological term
Association: gene-biological term associations from literature-supported statements describing functions of genes
Measurement: association by literature curation

Genes (7):
- EGFR (epidermal growth factor receptor)
- SST (somatostatin)
- SSTR1 (somatostatin receptor 1)
- SSTR2 (somatostatin receptor 2)
- SSTR3 (somatostatin receptor 3)
- SSTR4 (somatostatin receptor 4)
- SSTR5 (somatostatin receptor 5)
